Disease: Maxillary Sinusitis
Species: Homo sapiens
Database: DisGeNET, all sources
UMLS: C0024959
Class: Disease or Syndrome

Score below 0.1, mostly text-mined (10):
- CAMP (cathelicidin antimicrobial peptide)
- CSTA (cystatin A)
- DEFB1 (defensin beta 1)
- IL1A (interleukin 1 alpha)
- IL1B (interleukin 1 beta)
- MMP3 (matrix metallopeptidase 3)
- MUC1 (mucin 1, cell surface associated)
- NT5E (5'-nucleotidase ecto)
- TNF (tumor necrosis factor)
- IRAK4 (interleukin 1 receptor associated kinase 4)
